# Colon_Ivanov07_15genes

Organism: Homo sapiens
Source: GeneSigDB
Tissue: Colon
Study organism: Human
Platform: affy_U133Plus2
Source paper: PMID 17086209, Table1a1

Table 1a. Candidate genes for sequencing in LS180 cells LS180 as well as SW480 cells were treated with emetine and in addition LS180 cells underwent C(C+A)/CA treatment (See Methods). Changes in mRNA amounts produced in cells by treatments recorded as signal log2 ratio (SLR) as well as absolute hybridization signal intensities in untreated cells were analysed using the Affymetrix GeneChip Human Genome U133Plus2.0 array. In the table  the numbers for the SLRs are accompanied with comments in parenthesis indicating statistically significant increased (I)  decreased (D) or not changed (NC). Absolute signal intensities numbers are accompanied in parenthesis with the comments indicating present (P) or absent (A). Selected genes had to satisfy the following parameters: (1) SLR1.7 and SLR1 in LS180 cells following emetine and C(C+A)/CA treatment  respectively  (2) SLR <1 in SW480 cells following emetine treatment  (3) absolute signal intensity corresponding to untreated LS180 cells less than that corresponding to untreated SW480 cells  (4) absolute signal intensity corresponding to SW480 cells indicated as present (P) should be >500. a  In bold are the genes with identified biallelic inactivating mutations.

Genes (13):
- CRYBB2 (crystallin beta B2)
- CTNND1 (catenin delta 1)
- FXR1 (FMR1 autosomal homolog 1)
- HOXA3 (homeobox A3)
- LRRC37B (leucine rich repeat containing 37B)
- MAP1S (microtubule associated protein 1S)
- MARCKS (myristoylated alanine rich protein kinase C substrate)
- PCGF6 (polycomb group ring finger 6)
- RASAL2 (RAS protein activator like 2)
- SHROOM3 (shroom family member 3)
- TGFBR2 (transforming growth factor beta receptor 2)
- TRIM24 (tripartite motif containing 24)
- ZNF703 (zinc finger protein 703)
